retrograde cargo receptor complex, Golgi to ER
Aspergillus nidulans FGSC A4, Gene Ontology annotations

Cargo receptor complex that recognizes, binds and returns endoplasmic reticulum (ER) resident proteins that have trafficked to Golgi compartments. Targets proteins lacking the HDEL motif recognised by COPI-coated vesicles.

Identifier: GO:0061852
Synonyms: retrograde cargo receptor complex, Golgi to endoplasmic reticulum; retrograde receptor complex, Golgi to endoplasmic reticulum; retrograde receptor complex, Golgi to ER
Parent terms: is a cargo receptor complex
Aspect: cellular component
Evidence codes: IEA electronic annotation

Genes annotated directly (1):
- ANIA_02738 (retrograde cargo receptor ERV46): is active in, IEA
